Organism: Mus musculus
Source: Gene Ontology annotations
Aspect: biological process
Evidence codes: IDA direct assay; IEA electronic annotation; IMP mutant phenotype; ISO sequence orthology; ISS sequence or structural similarity

Genes annotated directly (12):
- Casp3 (caspase 3): involved in, IEA; ISO
- Casp8 (caspase 8): acts upstream of or within, ISO
- Gbp2 (guanylate binding protein 2): involved in, IMP PMID:24715728; IDA PMID:25774715; IDA PMID:25774716; IDA PMID:30062052
- Gbp2b (guanylate binding protein 2b): involved in, IMP PMID:24715728
- Gbp3 (guanylate binding protein 3): involved in, IMP PMID:24715728
- Gbp5 (guanylate binding protein 5): involved in, IMP PMID:24715728; IDA PMID:25774715; IDA PMID:25774716; IDA PMID:30589883
- Nlrp1a (NLR family, pyrin domain containing 1A): acts upstream of or within, ISO | involved in, ISO
- Traf1 (TNF receptor-associated factor 1): involved in, IEA; ISO
- Traf2 (TNF receptor-associated factor 2): involved in, IEA; ISO
- Zbp1 (Z-DNA binding protein 1): involved in, IMP PMID:27917412; IMP PMID:32350114; IMP PMID:33109609
- Zdhhc5 (zinc finger, DHHC domain containing 5): involved in, IMP PMID:38530158; ISS; IEA; ISO
- Zdhhc9 (zinc finger, DHHC domain containing 9): involved in, IMP PMID:38530158; IEA; ISO

GO term: positive regulation of pyroptotic inflammatory response
Any process that increases the frequency, rate or extent of a pyroptotic inflammatory response.
Identifier: GO:0140639
Parent terms: is a positive regulation of inflammatory response
Regulates: positively regulates pyroptotic inflammatory response
